Heart Failure, Diastolic
Homo sapiens, Enrichr library DisGeNET

Set type: genes associated with a disease
Resource: https://www.disgenet.org

Genes (14):
- PRH2 (proline rich protein HaeIII subfamily 2)
- NPPB (natriuretic peptide B)
- AGT (angiotensinogen)
- ATP2A2 (ATPase sarcoplasmic/endoplasmic reticulum Ca2+ transporting 2)
- REN (renin)
- MYBPC3 (myosin binding protein C3)
- MADD (MAP kinase activating death domain)
- TTN (titin)
- TNF (tumor necrosis factor)
- ACE (angiotensin I converting enzyme)
- CCN1 (cellular communication network factor 1)
- AGTR1 (angiotensin II receptor type 1)
- CCN2 (cellular communication network factor 2)
- IL6 (interleukin 6)
